Organism: Homo sapiens
Source: Rat Genome Database disease ontology annotations
Evidence codes: EXP inferred from experiment; IAGP association of genotype and phenotype

Genes annotated directly (1):
- ST14 (ST14 transmembrane serine protease matriptase): EXP from CTD PMID:17273967; IAGP from ClinVar; IAGP from OMIM; 3 more

Disease: autosomal recessive congenital ichthyosis 11
An autosomal recessive congenital ichthyosis characterized by ichthyosis, hypotrichosis, photophobia, corneal opacity, pingueculum, blepharitis, marked acanthosis, otrhohyperkeratosis and hyperkeratosis that has material basis in homozygous mutation in the ST14 gene on chromosome 11q24.
Identifier: DOID:0060720
Synonyms: ARCI11; ARIH; autosomal recessive ichthyosis with hypotrichosis; hypotrichosis-congenital ichthyosis syndrome; ichthyosis and follicular atrophoderma with hypotrichosis and hypohidrosis; ichthyosis, follicular atrophoderma, hypotrichosis, and hypohidrosis
Parent terms: is a autosomal recessive congenital ichthyosis; is a hypotrichosis
